# intracellular protein localization

Organism: Caenorhabditis elegans
Source: Gene Ontology annotations
Aspect: biological process
Further genes annotated only to more specific terms: 408
Evidence codes: IBA biological aspect of ancestor; IDA direct assay; IEA electronic annotation; IGI genetic interaction; IMP mutant phenotype; ISS sequence or structural similarity

Any process in which a protein is transported to, or maintained in, a specific location.

Genes annotated directly (63):
- ani-1 (Anillin-like protein 1): involved in, IMP PMID:15930113
- apa-2 (AP-2 complex subunit alpha): involved in, IMP PMID:17636000
- cdk-2 (Cyclin-dependent kinase 2;cyclin-dependent kinase): involved in, IMP (happens during embryo development; has input UniProtKB:Q21610) PMID:17115027
- cgef-1 (DH domain-containing protein): involved in, IMP PMID:19923324
- chc-1 (putative clathrin heavy chain 1): involved in, IMP PMID:17636000
- che-13 (Intraflagellar transport protein che-13): involved in, IMP PMID:16957054
- che-3 (Cytoplasmic dynein 2 heavy chain 1): involved in, IMP PMID:11290289
- chin-1 (Chimerin 2): involved in, IMP PMID:19923324
- csnk-1 (Casein kinase I gamma): involved in, IMP (has input gpr-1; has input gpr-2; has input lin-5; happens during embryo development; happens during asymmetric cell division) PMID:18694560
- cul-2 (Cullin-2): involved in, IGI with emb-30 PMID:15215209; IMP PMID:15215209
- dsh-2 (DiSHevelled related): involved in, IMP PMID:19389360
- dyf-2 (WD repeat-containing protein dyf-2): involved in, IMP PMID:16957054; IEA
- dyf-5 (Serine/threonine-protein kinase dyf-5): involved in, IMP PMID:17420466
- elks-1 (ELKS/RAB6-interacting/CAST family member 2): involved in, IMP PMID:15976086
- fat-3 (Delta(6)-fatty-acid desaturase fat-3;Fatty acid desaturase domain-containing protein): involved in, IMP PMID:18094048
- fbl-1 (Fibulin-1): involved in, IMP (has input nid-1) PMID:19104038
- hcp-1 (HoloCentric chromosome binding Protein): involved in, IMP PMID:15854912
- hcp-2 (HoloCentric chromosome binding Protein): involved in, IMP PMID:15854912
- hipr-1 (Huntington interacting protein related 1): involved in, IMP PMID:17928447
- iff-1 (Eukaryotic translation initiation factor 5A;Eukaryotic translation initiation factor 5A-1;Translation elongation factor IF5A C-terminal domain-containing protein): involved in, IMP PMID:15003625
- ifta-2 (Intraflagellar transport associated protein 2): involved in, IMP PMID:16968739
- klc-2 (Kinesin light chain): involved in, IMP PMID:15563606
- kpc-1 (Furin-like protease kpc-1): involved in, IEA
- let-2 (Collagen alpha-2(IV) chain): involved in, IMP (has input nid-1) PMID:19104038
- lgl-1 (Lethal giant larvae homologue 2 domain-containing protein): involved in, IGI with par-2 PMID:21041363
- lin-10 (Protein lin-10): involved in, IDA (has input glr-1) PMID:9753322
- lmn-1 (Lamin-1): involved in, IMP PMID:11907270
- lmtr-2 (Ragulator complex protein LAMTOR2 homolog): involved in, ISS
- lrk-1 (Leucine-rich repeat serine/threonine-protein kinase 1): involved in, IGI with sad-1 PMID:17346966; IGI with syd-1 PMID:17346966; IMP PMID:17346966
- mig-17 (Metalloprotease mig-17): involved in, IMP (has input nid-1) PMID:19104038
- mksr-1 (B9 domain-containing protein 1): involved in, IMP PMID:18337471
- mksr-2 (B9 domain-containing protein 2): involved in, IMP PMID:18337471
- mlc-4 (Myosin regulatory light chain): involved in, IMP PMID:10427096; IMP PMID:12006612
- nmy-1 (Myosin-11): involved in, IMP PMID:14522875
- nphp-1 (Nephrocystin-1-like protein): involved in, IGI with nphp-4 PMID:18316409; IBA
- nphp-4 (uncharacterized protein): involved in, IGI with nphp-1 PMID:18316409
- npp-5 (Nuclear pore complex protein 5): involved in, IMP (happens during mitotic cell cycle; has input npp-15; has target end location kinetochore) PMID:22238360; IMP (has input mdf-1) PMID:22238360; IMP (has input npp-23; has target end location kinetochore; has target end location nuclear pore) PMID:22238360
- odr-4 (Odorant response abnormal protein 4): involved in, IMP PMID:9590179; IBA
- ooc-3 (Chloride channel CLIC-like protein 1): involved in, IDA PMID:10769231; IMP PMID:11714689
- pac-1 (GTPase-activating protein pac-1;PH domain-containing protein;Rho-GAP domain-containing protein): involved in, IMP PMID:18583611
- par-3 (PDZ domain-containing protein;Partitioning defective protein 3): involved in, IMP (has input par-2) PMID:11832245; IGI with csnk-1 (has input gpr-1; has input gpr-2; happens during embryo development; happens during asymmetric cell division; has input ppk-1) PMID:18694560; IMP (happens during embryo development; happens during asymmetric cell division; has input ppk-1) PMID:18694560; IMP PMID:9130699; 1 more
- pkc-3 (Protein kinase C-like 3): involved in, IMP PMID:21041363
- ppk-1 (PIPK domain-containing protein): involved in, IMP (has input gpr-1; has input gpr-2; happens during embryo development; happens during asymmetric cell division) PMID:18694560
- rab-5 (small monomeric GTPase): involved in, IMP PMID:22545101
- rab-6.2 (Ras-related protein rab-6.2): involved in, IMP (has input lin-10) PMID:22213799
- sad-1 (Serine/threonine kinase SAD-1): involved in, IGI with lrk-1 PMID:17346966
- sas-6 (Spindle assembly abnormal protein 6): involved in, IMP PMID:15665853
- sep-1 (Separin homolog sep-1): involved in, IMP (has input ify-1) PMID:23578927
- spd-2 (Spindle-defective protein 2): involved in, IMP (happens during embryo development; has input UniProtKB:Q21610) PMID:17115027
- spd-5 (Spindle-defective protein 5): involved in, IMP (happens during embryo development; has input UniProtKB:Q21610) PMID:17115027
- spe-4 (Presenilin spe-4): involved in, IMP PMID:9819355
- sun-1 (Sun domain-containing protein 1): involved in, IMP PMID:14697201
- syd-1 (Rho GTPase-activating protein syd-1): involved in, IGI with lrk-1 PMID:17346966
- syd-2 (Liprin-alpha): involved in, IMP PMID:10517634
- tba-2 (Tubulin alpha-2 chain): involved in, IMP PMID:14697201
- tir-1 (ADP-ribosyl cyclase/cyclic ADP-ribose hydrolase;NAD(+) hydrolase tir-1;Sterile alpha and TIR motif-containing protein 1): involved in, IMP PMID:15625192
- ttx-7 (Inositol monophosphatase ttx-7): involved in, IMP PMID:17158747
- unc-10 (Rab-3-interacting molecule unc-10): involved in, IMP PMID:15976086
- unc-116 (Kinesin heavy chain): involved in, IMP PMID:15563606
- unc-89 (Muscle M-line assembly protein unc-89): involved in, IDA (has input unc-15; occurs in A band) PMID:27009202; IEA
- vab-19 (ANK_REP_REGION domain-containing protein): involved in, IMP PMID:18833327
- vps-36 (Vacuolar protein-sorting-associated protein 36): involved in, IEA
- zyg-1 (putative serine/threonine-protein kinase zyg-1): involved in, IMP PMID:15665853; IMP (has input mdf-1) PMID:22238360

Genes annotated directly: involved in, IBA (13):
- amn-1 (Protein amnionless)
- C18B2.5 (G domain-containing protein)
- exoc-8 (Exocyst component Exo84 C-terminal domain-containing protein;PH domain-containing protein)
- ftt-2 (14-3-3 domain-containing protein;14-3-3-like protein 2)
- istr-1 (IST1 homolog)
- lin-2 (Protein lin-2)
- M117.3 (14-3-3 domain-containing protein)
- osm-12 (BBSome complex member bbs-7)
- par-5 (14-3-3 domain-containing protein;14-3-3-like protein 1)
- rgs-5 (RGS domain-containing protein;Regulator of G-protein signaling rgs-5)
- soap-1 (HEAT repeat-containing protein 5B)
- unc-59 (Septin)
- unc-61 (Septin;Septin-type G domain-containing protein)

Complexes and other annotated entities (1):
- Kinesin I motor complex, klc-2 variant: involved in, IMP PMID:15563606

Identifier: GO:0008104
Synonyms: cellular protein localisation; cellular protein localization; protein localisation
Parent terms: is a macromolecule localization
Child terms with annotated genes: intracellular protein transport (194); protein transport (232); protein import into peroxisome matrix, docking (3); protein localization to organelle (216); protein localization to cell surface (3); protein localization to phagophore assembly site (4); asymmetric protein localization involved in cell fate determination (15); apical protein localization (11); maintenance of protein location (13); protein insertion into membrane (20); protein localization to membrane (61); protein localization to cell division site (1); protein localization to cell junction (25); protein localization to cell leading edge (1); protein localization to cell periphery (46)
